Bcl11b (B cell leukemia/lymphoma 11B) (part 1 of 4)
Mus musculus, TFLink, small- and large-scale evidence

Targets (14045):
1110004F10Rik, 1500011B03Rik, 1700001O22Rik, 1700003F12Rik, 1700010B08Rik, 1700010I14Rik, 1700012B07Rik, 1700018B08Rik, 1700020L13Rik, 1700028K03Rik, 1700029F12Rik, 1700056E22Rik, 1700064H15Rik, 1700069L16Rik, 1700102P08Rik, 1700113H08Rik, 1700128F08Rik, 1810010H24Rik, 1810024B03Rik, 1810049J17Rik, 1810062G17Rik, 2010109A12Rik, 2010315B03Rik, 2200002D01Rik, 2210016L21Rik,
2210418O10Rik, 2310009B15Rik, 2310022A10Rik, 2310033P09Rik, 2310057M21Rik, 2310061I04Rik, 2410002F23Rik, 2510039O18Rik, 2610008E11Rik, 2610021A01Rik, 2610042L04Rik, 2610318N02Rik, 2700049A03Rik, 2810021J22Rik, 2810408A11Rik, 3110001I22Rik, 3110070M22Rik, 3300002I08Rik, 3830403N18Rik, 3830408C21Rik, 4833439L19Rik, 4921504E06Rik, 4930404H24Rik, 4930438A08Rik, 4930469K13Rik,
4930503L19Rik, 4930507D05Rik, 4930518I15Rik, 4930519G04Rik, 4930519P11Rik, 4930522L14Rik, 4930523C07Rik, 4930524J08Rik, 4930535I16Rik, 4930544D05Rik, 4930550C14Rik, 4930553M12Rik, 4930555F03Rik, 4930558K02Rik, 4930579F01Rik, 4931422A03Rik, 4933402J07Rik, 4933406P04Rik, 4933407L21Rik, 4933408J17Rik, 4933415A04Rik, 4933424G06Rik, 4933427D06Rik, 4933427D14Rik, 4933430I17Rik,
5730507C01Rik, 5730522E02Rik, 6430548M08Rik, 6430550D23Rik, 6820408C15Rik, 8030441M13Rik, 8030474K03Rik, 9030612E09Rik, 9030624G23Rik, 9130008F23Rik, 9130213A22Rik, 9130230L23Rik, 9230106D20Rik, 9430015G10Rik, 9430097D07Rik, 9530068E07Rik, 9930111J21Rik1, 9930111J21Rik2, A030005K14Rik, A130057D12Rik, A2m, A2ml1, A330017A19Rik, A3galt2, A430033K04Rik,
A530084C06Rik, A630001G21Rik, A630095N17Rik, A730015C16Rik, A730049H05Rik, A730061H03Rik, A730071L15Rik, A830005F24Rik, A930002H24Rik, A930003A15Rik, A930004D18Rik, A930009A15Rik, A930033H14Rik, AA474408, AA986860, Aaas, Aacs, Aadat, Aagab, Aak1, Aamdc, Aamp, Aar2, Aars1, Aars2,
Aarsd1, Aasdh, Aasdhppt, Aass, Aatf, Aatk, AB124611, Abat, Abca1, Abca14, Abca16, Abca17, Abca2, Abca3, Abca4, Abca5, Abca6, Abca7, Abca8a, Abcb10, Abcb1a, Abcb1b, Abcb4, Abcb6, Abcb7,
Abcb8, Abcb9, Abcc1, Abcc10, Abcc12, Abcc3, Abcc4, Abcc5, Abcd1, Abcd2, Abcd3, Abcd4, Abce1, Abcf1, Abcf2, Abcf3, Abcg1, Abcg2, Abcg3, Abcg4, Abcg5, Abcg8, Abhd10, Abhd11, Abhd12,
Abhd12b, Abhd13, Abhd14a, Abhd14b, Abhd15, Abhd16a, Abhd17a, Abhd17b, Abhd17c, Abhd18, Abhd2, Abhd3, Abhd4, Abhd5, Abhd6, Abhd8, Abi1, Abi2, Abi3, Abitram, Abl1, Abl2, Ablim1, Ablim2, Ablim3,
Abr, Abra, Abracl, Abraxas1, Abraxas2, Abt1, Abtb1, Abtb2, Abtb3, Acaa1a, Acaa1b, Acaa2, Acaca, Acacb, Acad10, Acad11, Acad12, Acad8, Acad9, Acadl, Acadm, Acads, Acadsb, Acadvl, Acap1,
Acap2, Acap3, Acat1, Acat2, Acat3, Acbd3, Acbd4, Acbd5, Acbd6, Acbd7, Accs, Accsl, Acd, Ace, Acer1, Acer2, Acer3, Ache, Acin1, Ackr3, Acly, Acmsd, Aco1, Aco2, Acot11,
Acot12, Acot13, Acot2, Acot6, Acot7, Acot8, Acot9, Acox1, Acox2, Acox3, Acoxl, Acp1, Acp2, Acp3, Acp5, Acp6, Acr, Acsbg2, Acsbg3, Acsf2, Acsf3, Acsl1, Acsl3, Acsl4, Acsl5,
Acsl6, Acsm3, Acss1, Acss2, Acss3, Acta2, Actb, Actc1, Actg1, Actg2, Actl6a, Actl6b, Actn1, Actn2, Actn3, Actn4, Actr10, Actr1a, Actr1b, Actr2, Actr3, Actr3b, Actr5, Actr6, Actr8,
Actrt3, Acvr1, Acvr1b, Acvr1c, Acvr2a, Acvr2b, Acvrl1, Acy1, Acy3, Acyp1, Acyp2, Ada, Adad1, Adam10, Adam11, Adam12, Adam15, Adam17, Adam18, Adam19, Adam2, Adam3, Adam32, Adam33, Adam5,
Adam8, Adam9, Adamdec1, Adamts10, Adamts13, Adamts14, Adamts17, Adamts2, Adamts20, Adamts3, Adamts6, Adamts7, Adamts9, Adamtsl1, Adamtsl2, Adamtsl3, Adamtsl4, Adamtsl5, Adap1, Adap2, Adar, Adarb1, Adat1, Adat2, Adat3,
Adck1, Adck2, Adck5, Adcy10, Adcy3, Adcy6, Adcy7, Adcy9, Add1, Add3, Adgb, Adgra2, Adgra3, Adgrb1, Adgrb2, Adgrb3, Adgre5, Adgrf1, Adgrf4, Adgrf5, Adgrg1, Adgrg3, Adgrg5, Adgrg6, Adgrl1,
Adgrl2, Adgrl3, Adgrl4, Adgrv1, Adh1, Adh5, Adh6a, Adh6b, Adi1, Adipor1, Adipor2, Adk, Adm, Adnp, Adnp2, Ado, Adora1, Adora2a, Adora2b, Adora3, Adpgk, Adprh, Adprhl1, Adprm, Adprs,
Adra1a, Adra1b, Adra1d, Adra2b, Adra2c, Adrb1, Adrb2, Adrm1, Adsl, Adss1, Adss2, Aebp1, Aebp2, Aen, Afap1, Afap1l1, Afdn, Aff1, Aff4, Afg1l, Afg2a, Afg3l1, Afg3l2, Afmid, Afp,
Aftph, Aga, Agap1, Agap3, Agbl2, Agbl3, Agbl5, Agfg1, Agfg2, Aggf1, Agk, Agl, Agmo, Ago1, Ago2, Ago3, Ago4, Agpat1, Agpat2, Agpat3, Agpat4, Agpat5, Agps, Agrn, Agrp,
Agtpbp1, Agtr1a, Agtrap, Agxt, Ahctf1, Ahcy, Ahcyl1, Ahcyl2, Ahdc1, Ahi1, Ahr, Ahrr, Ahsa1, Ahsa2, Ahsg, AI854703, AI987944, Aida, Aif1, Aif1l, Aifm1, Aifm3, Aig1, Aim2, Aimp1,
Aimp2, Aip, Aipl1, Aire, Airim, Ajm1, Ajuba, Ak1, AK157302, Ak2, Ak3, Ak4, Ak5, Ak6, Ak7, Ak8, Ak9, Akain1, Akap1, Akap10, Akap11, Akap13, Akap17b, Akap4, Akap5,
Akap7, Akap8, Akap8l, Akap9, Akip1, Akirin1, Akirin2, Akna, Aknad1, Akr1a1, Akr1b1, Akr1b10, Akr1b7, Akr1c13, Akr1c19, Akr1cl, Akr1d1, Akr1e1, Akr7a5, Akt1, Akt1s1, Akt2, Akt3, Aktip, Alad,
Alas1, Alcam, Aldh16a1, Aldh18a1, Aldh1a2, Aldh1a3, Aldh1b1, Aldh1l1, Aldh1l2, Aldh2, Aldh3a2, Aldh3b1, Aldh4a1, Aldh6a1, Aldh7a1, Aldh8a1, Aldh9a1, Aldoa, Aldoc, Alg1, Alg10, Alg11, Alg12, Alg13, Alg14,
Alg2, Alg3, Alg5, Alg6, Alg8, Alg9, Alkal1, Alkbh1, Alkbh2, Alkbh3, Alkbh4, Alkbh5, Alkbh6, Alkbh7, Alkbh8, Allc, Alms1, Alox5, Alox5ap, Alox8, Aloxe3, Alpk1, Alpk2, Alpl, Als2,
Als2cl, Alx4, Alyref, Alyref2, Amacr, Ambra1, Amd1, Amdhd1, Amdhd2, Amer1, Amer3, Amfr, Amigo1, Amigo2, Amigo3, Ammecr1, Ammecr1l, Amn1, Amot, Amotl1, Amotl2, Ampd1, Ampd2, Ampd3, Amph,
Amz1, Amz2, Anapc1, Anapc10, Anapc11, Anapc13, Anapc15, Anapc16, Anapc2, Anapc4, Anapc5, Anapc7, Ang, Angel1, Angel2, Angpt1, Angpt2, Angptl2, Angptl3, Angptl4, Angptl7, Ank, Ank1, Ank2, Ank3,
Ankar, Ankef1, Ankfn1, Ankfy1, Ankhd1, Ankib1, Ankk1, Ankle1, Ankle2, Ankmy2, Ankra2, Ankrd1, Ankrd10, Ankrd12, Ankrd13a, Ankrd13b, Ankrd13c, Ankrd13d, Ankrd16, Ankrd17, Ankrd2, Ankrd22, Ankrd23, Ankrd24, Ankrd26,
Ankrd27, Ankrd28, Ankrd29, Ankrd34a, Ankrd34b, Ankrd34c, Ankrd35, Ankrd37, Ankrd39, Ankrd40, Ankrd42, Ankrd44, Ankrd46, Ankrd48, Ankrd50, Ankrd52, Ankrd53, Ankrd54, Ankrd55, Ankrd6, Ankrd60, Ankrd63, Ankrd9, Anks1, Anks1b,
Anks3, Anks6, Ankzf1, Anln, Ano1, Ano10, Ano5, Ano6, Ano8, Anp32a, Anp32b, Anp32e, Anpep, Antkmt, Antxr1, Antxr2, Anxa11, Anxa2, Anxa4, Anxa5, Anxa6, Anxa7, Aoah, Aoc1, Aox1,
Aox3, Aox4, Ap1ar, Ap1b1, Ap1g1, Ap1g2, Ap1m1, Ap1s1, Ap1s2, Ap1s3, Ap2a1, Ap2a2, Ap2b1, Ap2m1, Ap2s1, Ap3b1, Ap3d1, Ap3m1, Ap3m2, Ap3s1, Ap3s2, Ap4b1, Ap4e1, Ap4m1, Ap4s1,
Ap5b1, Ap5m1, Ap5s1, Ap5z1, Apaf1, Apba1, Apba3, Apbb1, Apbb1ip, Apbb2, Apbb3, Apc, Apc2, Apcdd1, Apeh, Apela, Apex1, Apex2, Aph1a, Aph1b, Aph1c, Api5, Apip, Aplf, Apln,
Aplp1, Aplp2, Apmap, Apoa1, Apobec1, Apobec3, Apobec4, Apobr, Apoc3, Apod, Apoe, Apoh, Apol7a, Apol7e, Apold1, Apon, Apoo, Apool, App, Appbp2, Appl1, Appl2, Aprt, Aptx, Aqp11,
Aqp3, Aqp7, Aqp9, Aqr, Ar, Araf, Arap1, Arap2, Arap3, Arb2a, Arc, Arcn1, Areg, Arel1, Arf1, Arf2, Arf3, Arf4, Arf5, Arf6, Arfgap1, Arfgap2, Arfgap3, Arfgef1, Arfgef2,
Arfgef3, Arfip1, Arfip2, Arfrp1, Arg1, Arg2, Arglu1, Arhgap1, Arhgap10, Arhgap11a, Arhgap12, Arhgap15, Arhgap17, Arhgap18, Arhgap19, Arhgap20, Arhgap21, Arhgap22, Arhgap23, Arhgap24, Arhgap25, Arhgap26, Arhgap27, Arhgap28, Arhgap29,
Arhgap30, Arhgap31, Arhgap32, Arhgap33, Arhgap35, Arhgap36, Arhgap39, Arhgap4, Arhgap40, Arhgap42, Arhgap44, Arhgap45, Arhgap6, Arhgap8, Arhgap9, Arhgdia, Arhgdib, Arhgef1, Arhgef10, Arhgef10l, Arhgef11, Arhgef12, Arhgef15, Arhgef16, Arhgef17,
Arhgef18, Arhgef19, Arhgef2, Arhgef25, Arhgef26, Arhgef28, Arhgef3, Arhgef37, Arhgef39, Arhgef4, Arhgef40, Arhgef5, Arhgef6, Arhgef7, Arhgef9, Arid1a, Arid1b, Arid2, Arid3a, Arid3b, Arid3c, Arid4a, Arid4b, Arid5a, Arih1,
Arih2, Ark2c, Ark2n, Arl1, Arl10, Arl11, Arl13b, Arl14ep, Arl14epl, Arl15, Arl16, Arl2, Arl2bp, Arl3, Arl4a, Arl4c, Arl4d, Arl5a, Arl5b, Arl5c, Arl6, Arl6ip1, Arl6ip4, Arl6ip5, Arl6ip6,
Arl8a, Arl8b, Armc1, Armc10, Armc2, Armc3, Armc5, Armc6, Armc7, Armc8, Armc9, Armcx1, Armcx2, Armcx3, Armcx4, Armcx5, Armcx6, Armh1, Armh3, Arnt, Arpc1a, Arpc1b, Arpc2, Arpc3, Arpc4,
Arpc5, Arpc5l, Arpp19, Arpp21, Arrb1, Arrb2, Arrdc1, Arrdc2, Arrdc3, Arrdc4, Arsa, Arsb, Arsg, Arsi, Arsk, Art1, Art2b, Art3, Art4, Art5, Arv1, Arvcf, Arx, As3mt, Asah1,
Asap1, Asap2, Asap3, Asb1, Asb13, Asb14, Asb15, Asb16, Asb2, Asb3, Asb4, Asb6, Asb7, Asb8, Ascc1, Ascc2, Ascc3, Ascl4, Asf1a, Asf1b, Asgr1, Asgr2, Ash1l, Ash2l, Asic3,
Asic5, Asl, Asns, Asnsd1, Asph, Asphd1, Asphd2, Aspm, Aspscr1, Asrgl1, Ass1, Aste1, Astl, Astn1, Asxl1, Asxl2, Asz1, Atad1, Atad2, Atad2b, Atad3a, Atad5, Atat1, Atcay, Ate1,
Atf1, Atf2, Atf3, Atf4, Atf5, Atf6, Atf6b, Atf7, Atf7ip, Atf7ip2, Atg10, Atg101, Atg12, Atg13, Atg14, Atg16l1, Atg16l2, Atg2a, Atg2b, Atg3, Atg4a, Atg4b, Atg4c, Atg4d, Atg5,
Atg7, Atg9a, Atg9b, Atic, Atl1, Atl2, Atl3, Atm, Atmin, Atn1, Atoh1, Atoh7, Atosa, Atosb, Atox1, Atp10a, Atp10d, Atp11a, Atp11b, Atp11c, Atp12a, Atp13a1, Atp13a2, Atp13a3, Atp13a4,
Atp1a1, Atp1a2, Atp1a4, Atp1b1, Atp1b2, Atp1b3, Atp1b4, Atp23, Atp2a1, Atp2a2, Atp2a3, Atp2b1, Atp2b2, Atp2b4, Atp2c1, Atp4a, Atp4b, Atp5f1a, Atp5f1b, Atp5f1c, Atp5f1d, Atp5f1e, Atp5if1, Atp5mc1, Atp5mc2,
Atp5mc3, Atp5me, Atp5mf, Atp5mg, Atp5mj, Atp5mk, Atp5pb, Atp5pd, Atp5pf, Atp5po, Atp6ap1, Atp6ap2, Atp6v0a1, Atp6v0a2, Atp6v0a4, Atp6v0b, Atp6v0c, Atp6v0d1, Atp6v0d2, Atp6v0e, Atp6v1a, Atp6v1b2, Atp6v1c1, Atp6v1c2, Atp6v1d,
Atp6v1e1, Atp6v1e2, Atp6v1f, Atp6v1g1, Atp6v1g2, Atp6v1g3, Atp6v1h, Atp7a, Atp7b, Atp8a1, Atp8a2, Atp8b2, Atp8b4, Atp8b5, Atp9a, Atp9b, Atpaf1, Atpaf2, Atpsckmt, Atr, Atraid, Atrip, Atrn, Atrnl1, Atrx,
Atxn1, Atxn10, Atxn1l, Atxn2, Atxn2l, Atxn3, Atxn7, Atxn7l1, Atxn7l2, Atxn7l3, Atxn7l3b, AU040320, AU041133, Auh, Aunip, Aup1, Aurka, Aurkaip1, Aurkb, Auts2, Aven, Avl9, Avpi1, Avpr1a, AW146154,
AW554918, Axdnd1, Axin1, Axin2, Axl, AY074887, Azi2, Azin1, Azin2, B230217C12Rik, B230307C23Rik, B2m, B3galnt1, B3galnt2, B3galt1, B3galt2, B3galt4, B3galt5, B3galt6, B3gat1, B3gat2, B3gat3, B3glct, B3gnt2, B3gnt3,
B3gnt4, B3gnt5, B3gnt7, B3gnt8, B3gnt9, B430218F22Rik, B430305J03Rik, B4galnt1, B4galnt3, B4galnt4, B4galt1, B4galt3, B4galt4, B4galt5, B4galt6, B4galt7, B4gat1, B930094E09Rik, B9d1, B9d2, Babam1, Babam2, Bacc1, Bace1, Bach1,
Bach2, Bad, Bag1, Bag2, Bag3, Bag4, Bag5, Bag6, Bahcc1, Bahd1, Baiap2, Baiap2l2, Baiap3, Bak1, Bambi, Banf1, Bank1, Banp, Bap1, Bard1, Barhl1, Barhl2, Basp1, Batf, Batf2,
Batf3, Bax, Baz1a, Baz1b, Baz2a, Baz2b, BB014433, Bbc3, Bbip1, Bbof1, Bbs1, Bbs10, Bbs12, Bbs2, Bbs4, Bbs5, Bbs7, Bbs9, Bbx, BC016579, BC024978, BC025920, BC034090, BC035044, BC048679,
BC049762, BC051142, BC106179, Bcam, Bcan, Bcap29, Bcap31, Bcar3, Bcas1, Bcas2, Bcas3, Bcat1, Bcat2, Bccip, Bcdin3d, Bche, Bckdha, Bckdhb, Bckdk, Bcl10, Bcl11a, Bcl11b, Bcl2, Bcl2a1b, Bcl2a1c,
Bcl2a1d, Bcl2l1, Bcl2l11, Bcl2l12, Bcl2l13, Bcl2l14, Bcl2l15, Bcl2l2, Bcl3, Bcl6, Bcl6b, Bcl7a, Bcl7b, Bcl7c, Bcl9, Bcl9l, Bclaf1, Bclaf3, Bcor, Bcorl1, Bcr, Bcs1l, Bdh1, Bdh2, Bdkrb1,
Bdkrb2, Bdp1, Becn1, Begain, Bend3, Bend4, Bend5, Bend6, Bend7, Best1, Bet1, Bet1l, Bfar, Bfsp1, Bfsp2, Bglap2, Bglap3, Bhlha15, Bhlhb9, Bhlhe40, Bhlhe41, Bhmt, Bicc1, Bicd1, Bicd2,
Bicdl1, Bid, Bik, Bin2, Bin3, Birc2, Birc3, Birc5, Birc6, Birc7, Bivm, Blcap, Blk, Blm, Blmh, Blnk, Bloc1s1, Bloc1s2, Bloc1s3, Bloc1s4, Bloc1s5, Bloc1s6, Bltp1, Bltp3a, Bltp3b,
Blvra, Blvrb, Blzf1, Bmal1, Bmal2, Bmf, Bmi1, Bmp1, Bmp2k, Bmp4, Bmp7, Bmp8a, Bmpr1a, Bmpr1b, Bmpr2, Bms1, Bmyc, Bnc2, Bnip1, Bnip2, Bnip3, Bnip3l, Bnip5, Boc, Bod1,
Bod1l, Bola1, Bola2, Bola3, Boll, Bop1, Bora, Borcs5, Borcs6, Borcs7, Borcs8, Bpgm, Bphl, Bpifa3, Bpifb1, Bpifb2, Bpifb4, Bpnt1, Bpnt2, Bptf, Braf, Brap, Brat1, Brca1, Brca2,
Brcc3, Brd1, Brd10, Brd2, Brd3, Brd4, Brd7, Brd8, Brd9, Brdt, Brf1, Brf2, Bri3, Bri3bp, Brinp1, Brip1, Brix1, Brk1, Brme1, Brms1, Brms1l, Brox, Brpf1, Brpf3, Brsk1,
Brsk2, Brwd1, Brwd3, Bscl2, Bsdc1, Bsg, Bsn, Bspry, Bst1, Bst2, Bsx, Btaf1, Btbd1, Btbd10, Btbd16, Btbd19, Btbd2, Btbd3, Btbd6, Btbd7, Btbd8, Btbd9, Btc, Btd, Btf3,
Btf3l4, Btg1, Btg2, Btg3, Btla, Btn1a1, Btn2a2, Btnl1, Btnl10, Btnl2, Btnl4, Btnl6, Btnl9, Btrc, Bub1, Bub1b, Bub3, Bud13, Bud23, Bud31, Bysl, Bzw1, Bzw2, C130050O18Rik, C1d,
C1galt1, C1galt1c1, C1qb, C1qbp, C1ql1, C1ql4, C1qtnf1, C1qtnf12, C1qtnf6, C1ra, C1rb, C1rl, C2, C2cd2, C2cd2l, C2cd3, C2cd5, C3, C3ar1, C5ar2, C730034F03Rik, C8b, C8g, Ca11, Ca12,
Ca13, Ca14, Ca2, Ca4, Ca5a, Ca5b, Ca7, Ca8, Ca9, Caap1, Cab39, Cab39l, Cabcoco1, Cabin1, Cables1, Cables2, Cabp1, Cabp2, Cabyr, Cacfd1, Cacna1a, Cacna1b, Cacna1c, Cacna1d, Cacna1e,
Cacna1g, Cacna1h, Cacna1s, Cacna2d2, Cacna2d4, Cacnb1, Cacnb2, Cacnb3, Cacng1, Cacng2, Cacng3, Cacng4, Cacng5, Cacng8, Cactin, Cacul1, Cacybp, Cad, Cadm1, Cadm2, Cadm4, Cage1, Calb1, Calb2, Calcb,
Calcoco1, Calcr, Calcrl, Calhm2, Calhm6, Calm1, Calm2, Calm3, Caln1, Calr, Calr3, Calu, Camk1, Camk1d, Camk1g, Camk2a, Camk2b, Camk2d, Camk2g, Camk2n1, Camk2n2, Camk4, Camkk1, Camkk2, Camkmt,
Camkv, Caml, Camsap1, Camsap2, Camta1, Camta2, Cand1, Cand2, Cant1, Canx, Cap1, Cap2, Capn1, Capn10, Capn12, Capn15, Capn2, Capn3, Capn5, Capn7, Capns1, Caprin1, Caprin2, Capsl, Capza1,
Capza2, Capzb, Card10, Card11, Card19, Card6, Card9, Carf, Carhsp1, Carinh, Carm1, Carmil1, Carmil3, Carnmt1, Carns1, Cars1, Cars2, Cartpt, Casc3, Casd1, Cask, Caskin1, Caskin2, Casp2, Casp3,
Casp6, Casp7, Casp8, Casp8ap2, Casp9, Cass4, Cast, Castor1, Castor2, Casz1, Cat, Catip, Catsper2, Catsperd, Catspere2, Catsperg1, Cbarp, Cbfa2t2, Cbfa2t3, Cbfb, Cbl, Cblb, Cblc, Cbll1, Cbln1,
Cbln2, Cbln3, Cbr1, Cbr2, Cbr3, Cbr4, Cbs, Cbx1, Cbx2, Cbx4, Cbx5, Cbx6, Cbx7, Cbx8, Cby1, Cc2d1a, Cc2d1b, Cc2d2a, Ccar1, Ccar2, Ccbe1, Ccdc102a, Ccdc107, Ccdc112, Ccdc116,
Ccdc117, Ccdc12, Ccdc120, Ccdc122, Ccdc124, Ccdc125, Ccdc126, Ccdc127, Ccdc13, Ccdc134, Ccdc136, Ccdc137, Ccdc138, Ccdc14, Ccdc141, Ccdc146, Ccdc148, Ccdc149, Ccdc15, Ccdc150, Ccdc157, Ccdc159, Ccdc162, Ccdc163, Ccdc167,
Ccdc169, Ccdc17, Ccdc170, Ccdc171, Ccdc172, Ccdc174, Ccdc175, Ccdc177, Ccdc18, Ccdc180, Ccdc181, Ccdc184, Ccdc186, Ccdc187, Ccdc191, Ccdc192, Ccdc201, Ccdc22, Ccdc25, Ccdc28a, Ccdc28b, Ccdc3, Ccdc30, Ccdc32, Ccdc33,
Ccdc34, Ccdc38, Ccdc39, Ccdc40, Ccdc43, Ccdc47, Ccdc50, Ccdc51, Ccdc57, Ccdc59, Ccdc6, Ccdc60, Ccdc61, Ccdc62, Ccdc63, Ccdc66, Ccdc69, Ccdc71, Ccdc71l, Ccdc73, Ccdc74a, Ccdc77, Ccdc78, Ccdc7b, Ccdc8,
Ccdc82, Ccdc83, Ccdc85b, Ccdc85c, Ccdc86, Ccdc87, Ccdc88a, Ccdc88b, Ccdc88c, Ccdc89, Ccdc9, Ccdc90b, Ccdc91, Ccdc92, Ccdc93, Ccdc97, Ccdc9b, Ccer2, Cchcr1, Ccin, Cckbr, Ccl2, Ccl25, Ccl27a, Ccl28,
Ccl4, Ccl6, Ccl9, Ccm2, Ccn2, Ccn4, Ccn5, Ccna1, Ccna2, Ccnb1, Ccnb2, Ccnb3, Ccnc, Ccnd1, Ccnd2, Ccnd3, Ccndbp1, Ccne1, Ccne2, Ccnf, Ccng1, Ccng2, Ccnh, Ccni, Ccnj,
Ccnjl, Ccnk, Ccnl1, Ccnl2, Ccno, Ccnq, Ccnt1, Ccnt2, Ccny, Ccnyl1, Ccp110, Ccpg1, Ccr10, Ccr2, Ccr4, Ccr5, Ccr6, Ccr7, Ccr8, Ccr9, Ccrl2, Ccs, Ccsap, Ccser1, Ccser2,
Cct2, Cct3, Cct4, Cct5, Cct6b, Cct7, Cct8, Ccz1, Cd101, Cd109, Cd151, Cd160, Cd164, Cd164l2, Cd19, Cd1d1, Cd1d2, Cd2, Cd200, Cd200r1, Cd200r3, Cd200r4, Cd22, Cd226, Cd247,
Cd248, Cd24a, Cd27, Cd274, Cd276, Cd28, Cd2ap, Cd2bp2, Cd300c, Cd300lb, Cd300lf, Cd320, Cd34, Cd37, Cd38, Cd3d, Cd3e, Cd3g, Cd4, Cd40lg, Cd44, Cd46, Cd47, Cd48, Cd5,
Cd52, Cd53, Cd55, Cd55b, Cd59a, Cd59b, Cd5l, Cd6, Cd63, Cd69, Cd7, Cd72, Cd79b, Cd81, Cd82, Cd83, Cd84, Cd86, Cd8a, Cd8b1, Cd9, Cd93, Cd96, Cd99l2, Cda,
Cdadc1, Cdan1, Cdc123, Cdc14a, Cdc14b, Cdc16, Cdc20, Cdc20b, Cdc23, Cdc25a, Cdc25b, Cdc25c, Cdc26, Cdc27, Cdc34, Cdc37, Cdc37l1, Cdc40, Cdc42, Cdc42bpa, Cdc42bpb, Cdc42bpg, Cdc42ep2, Cdc42ep3, Cdc42ep4,
Cdc42se1, Cdc42se2, Cdc45, Cdc50a, Cdc5l, Cdc6, Cdc7, Cdc73, Cdca2, Cdca3, Cdca4, Cdca5, Cdca7, Cdca7l, Cdca8, Cdcp2, Cdh1, Cdh10, Cdh13, Cdh2, Cdh23, Cdh24, Cdh3, Cdhr2, Cdin1,
Cdip1, Cdipt, Cdiptos, Cdk1, Cdk10, Cdk11b, Cdk12, Cdk13, Cdk14, Cdk15, Cdk16, Cdk17, Cdk18, Cdk19, Cdk2, Cdk20, Cdk2ap1, Cdk2ap2, Cdk4, Cdk5, Cdk5r1, Cdk5rap1, Cdk5rap2, Cdk5rap3, Cdk6,
Cdk7, Cdk8, Cdk9, Cdkal1, Cdkl1, Cdkl2, Cdkl3, Cdkl4, Cdkl5, Cdkn1a, Cdkn1b, Cdkn1c, Cdkn2a, Cdkn2aip, Cdkn2b, Cdkn2c, Cdkn2d, Cdkn3, Cdnf, Cdon, Cdpf1, Cdr1, Cdr2, Cdr2l, Cds1,
Cds2, Cdsn, Cdt1, Cdv3, Cdx1, Cdx4, Cdyl, Cdyl2, Ceacam14, Ceacam18, Ceacam19, Ceacam2, Ceacam20, Cebpa, Cebpb, Cebpd, Cebpe, Cebpg, Cebpz, Cebpzos, Cecr2, Cela3b, Celf1, Celf2, Celf3,
Celf5, Celf6, Celsr1, Celsr2, Cemip, Cemip2, Cenatac, Cenpa, Cenpb, Cenpc1, Cenpe, Cenpf, Cenph, Cenpi, Cenpk, Cenpl, Cenpm, Cenpn, Cenpo, Cenpp, Cenpq, Cenps, Cenpt, Cenpu, Cenpv,
Cenpw, Cenpx, Cep104, Cep112, Cep120, Cep126, Cep128, Cep131, Cep135, Cep152, Cep162, Cep164, Cep170, Cep170b, Cep19, Cep192, Cep20, Cep250, Cep290, Cep295, Cep295nl, Cep350, Cep41, Cep43, Cep44,
Cep55, Cep57, Cep57l1, Cep63, Cep68, Cep70, Cep72, Cep76, Cep78, Cep83, Cep85, Cep85l, Cep89, Cep95, Cep97, Cept1, Cercam, Cerk, Cerkl, Cers1, Cers2, Cers4, Cers5, Cers6, Cert1,
Ces1a, Ces2b, Ces2f, Ces4a, Cetn1, Cetn2, Cetn3, Cetn4, Cfap100, Cfap119, Cfap126, Cfap144, Cfap157, Cfap161, Cfap184, Cfap20, Cfap206, Cfap20dc, Cfap210, Cfap221, Cfap251, Cfap298, Cfap299, Cfap300, Cfap36,
Cfap410, Cfap44, Cfap45, Cfap46, Cfap47, Cfap52, Cfap53, Cfap54, Cfap57, Cfap58, Cfap61, Cfap70, Cfap74, Cfap77, Cfap91, Cfap97, Cfap97d1, Cfap97d2, Cfdp1, Cfl1, Cfl2, Cflar, Cfp, Cftr, Cgas,
Cggbp1, Cgn, Cgnl1, Cgref1, Cgrrf1, Ch25h, Chac1, Chac2, Chad, Chadl, Chaf1a, Chaf1b, Champ1, Chchd1, Chchd2, Chchd2l2, Chchd3, Chchd4, Chchd5, Chchd6, Chchd7, Chd1, Chd1l, Chd2, Chd3,
Chd4, Chd5, Chd6, Chd7, Chd8, Chd9, Chdh, Chek1, Chek2, Cherp, Chfr, Chgb, Chi3l1, Chic1, Chic2, Chid1, Chil5, Chit1, Chka, Chkb, Chm, Chmp1a, Chmp1b2, Chmp2a, Chmp2b,
Chmp3, Chmp4b, Chmp5, Chmp6, Chmp7, Chn1, Chn2, Chordc1, Chp1, Chpf, Chpf2, Chpt1, Chrac1, Chrdl1, Chrdl2, Chrm4, Chrm5, Chrna1, Chrna3, Chrna6, Chrna9, Chrnb1, Chrnb2, Chrnb3, Chrnd,
Chrne, Chst10, Chst11, Chst12, Chst13, Chst14, Chst15, Chst2, Chst3, Chst7, Chst8, Chsy1, Chsy3, Chtf18, Chtf8, Chtop, Chuk, Churc1, Ciao1, Ciao2a, Ciao2b, Ciao3, Ciapin1, Ciart, Cib1,
Cib2, Cibar1, Cic, Cidea, Cideb, Cilk1, Cilp2, Cimap1b, Cimap1c, Cimap2, Cimap3, Cimip2b, Cimip2c, Cimip3, Cimip4, Cimip5, Cinp, Cip2a, Cipc, Cirbp, Ciroz, Cirsr, Cisd1, Cisd2, Cisd3,
Cish, Cit, Cited1, Cited2, Cited4, Ciz1, Ckap2, Ckap2l, Ckap4, Ckap5, Ckb, Cklf, Ckmt2, Cks1b, Cks2, Clasp1, Clasp2, Clasrp, Clba1, Clca3a2, Clcc1, Clcf1, Clcn2, Clcn3, Clcn4,
Clcn5, Clcn6, Clcn7, Cldn1, Cldn10, Cldn12, Cldn14, Cldn16, Cldn2, Cldn23, Cldn34a, Cldn34c1, Cldn4, Cldn9, Cldnd1, Clec12a, Clec16a, Clec2d, Clec2i, Clec2l, Clec2m, Clec3a, Clec4a3, Clec4d, Clec4g,
Clgn, Clhc1, Clic1, Clic4, Clic5, Clint1, Clip1, Clip2, Clip3, Clk1, Clk2, Clk3, Clk4, Clmp, Cln3, Cln5, Cln6, Cln8, Clnk, Clns1a, Clock, Clp1, Clpb, Clpp, Clptm1,
Clptm1l, Clpx, Clspn, Clstn1, Clstn2, Clstn3, Clta, Cltb, Cltc, Cltrn, Clu, Cluh, Clxn, Clybl, Cmah, Cmas, Cmc1, Cmc2, Cmc4, Cmip, Cmklr1, Cmpk1, Cmpk2, Cmss1, Cmtm3,
Cmtm4, Cmtm6, Cmtm7, Cmtm8, Cmtr1, Cmtr2, Cmya5, CN725425, Cnbd2, Cnbp, Cndp1, Cndp2, Cnep1r1, Cnga3, Cngb1, Cnih1, Cnih2, Cnih3, Cnih4, Cnksr2, Cnksr3, Cnn2, Cnn3, Cnnm1, Cnnm2,
Cnnm3, Cnnm4, Cnot1, Cnot10, Cnot11, Cnot12, Cnot2, Cnot3, Cnot4, Cnot6, Cnot6l, Cnot7, Cnot8, Cnot9, Cnp, Cnppd1, Cnpy1, Cnpy2, Cnpy3, Cnpy4, Cnr1, Cnr2, Cnrip1, Cnst, Cntd1,
Cntfr, Cntln, Cntn1, Cntn2, Cntn4, Cntnap2, Cntnap3, Cntnap5c, Cntrl, Cntrob, Coa3, Coa4, Coa5, Coa6, Coa7, Coa8, Coasy, Cobl, Cobll1, Coch, Cog1, Cog2, Cog3, Cog4, Cog5,
Cog6, Cog7, Cog8, Coil, Col10a1, Col11a2, Col12a1, Col13a1, Col15a1, Col16a1, Col18a1, Col19a1, Col1a1, Col23a1, Col24a1, Col25a1, Col26a1, Col27a1, Col4a2, Col4a3, Col4a4, Col4a5, Col4a6, Col5a1, Col6a2,
Col6a3, Col7a1, Col8a2, Col9a1, Col9a2, Col9a3, Colec12, Colgalt1, Colgalt2, Colq, Commd1, Commd10, Commd1b, Commd2, Commd3, Commd4, Commd5, Commd6, Commd7, Commd8, Commd9, Comt, Comtd1, Cop1, Copa,
Copb1, Copb2, Cope, Copg1, Copg2, Coprs, Cops2, Cops3, Cops4, Cops5, Cops6, Cops7a, Cops7b, Cops8, Cops9, Copz1, Copz2, Coq10b, Coq2, Coq3, Coq4, Coq5, Coq6, Coq7, Coq8a,
Coq8b, Coq9, Corin, Coro1a, Coro1b, Coro1c, Coro2a, Coro2b, Coro6, Coro7, Cotl1, Cox10, Cox11, Cox14, Cox15, Cox16, Cox17, Cox18, Cox19, Cox20, Cox4i1, Cox4i2, Cox5a, Cox5b, Cox5b-ps,
Cox6a1, Cox6b1, Cox6b2, Cox6c, Cox7a1, Cox7a2, Cox7a2l, Cox7b, Cox7c, Cox8a, Coxfa4, Coxfa4l3, Cp, Cpa2, Cpa3, Cpap, Cpd, Cpeb2, Cpeb3, Cpeb4, Cped1, Cplane1, Cplane2, Cplx1, Cplx3,
Cpm, Cpne1, Cpne2, Cpne3, Cpne4, Cpne5, Cpne7, Cpne8, Cpne9, Cpox, Cpped1, Cpsf1, Cpsf2, Cpsf3, Cpsf4, Cpsf4l, Cpsf6, Cpsf7, Cpt1a, Cpt1b, Cpt2, Cptp, Cpxm1, Cpxm2, Cr1l,
Cr2, Cracd, Cracdl, Cracr2a, Cracr2b, Cradd, Cramp1, Crat, Crb2, Crb3, Crbn, Crcp, Creb1, Creb3, Creb3l2, Creb3l3, Crebl2, Crebrf, Crebzf, Creg1, Creld1, Creld2, Crem, Crhr2, Crim1,
Crip1, Crip2, Cript, Cripto, Crisp2, Crispld2, Crk, Crkl, Crlf1, Crlf2, Crlf3, Crls1, Crmp1, Crnkl1, Crocc, Crot, Crppa, Crtam, Crtap, Crtc1, Crtc2, Crtc3, Crx, Crxos, Cry1,
Cry2, Cryaa, Cryba4, Crybb2, Crybg1, Crybg2, Crygf, Crygn, Cryl1, Cryz, Cryzl1, Cryzl2, Cs, Csde1, Cse1l, Csf1, Csf2, Csf2ra, Csf2rb2, Csgalnact1, Csgalnact2, Csk, Csmd2, Csnk1a1, Csnk1d,
Csnk1e, Csnk1g1, Csnk1g2, Csnk1g3, Csnk2a1, Csnk2a2, Csnk2b, Cspg4b, Cspg5, Cspp1, Csrnp1, Csrnp2, Csrnp3, Csrp1, Csrp2, Csrp3, Cst3, Cst7, Csta2, Cstad, Cstb, Cstdc2, Cstf1, Cstf2, Cstf2t,
Cstf3, Ctbp1, Ctbp2, Ctbs, Ctc1, Ctcf, Ctdnep1, Ctdp1, Ctdsp1, Ctdsp2, Ctdspl, Ctdspl2, Ctf1, Cth, Cthrc1, Ctif, Ctla2a, Ctla2b, Ctla4, Ctnna1, Ctnna3, Ctnnal1, Ctnnb1, Ctnnbip1, Ctnnbl1,
Ctnnd1, Ctnnd2, Ctns, Ctps1, Ctps2, Ctr9, Ctrb1, Ctsa, Ctsb, Ctsc, Ctsd, Ctse, Ctsh, Ctsj, Ctsl, Ctsll3, Ctso, Ctss, Ctsw, Ctsz, Cttn, Cttnbp2, Cttnbp2nl, Ctu1, Ctu2,
Ctxn1, Ctxn2, Ctxn3, Cubn, Cuedc1, Cuedc2, Cul1, Cul2, Cul3, Cul4a, Cul4b, Cul5, Cul7, Cul9, Cuta, Cutc, Cux1, Cux2, Cwc15, Cwc22, Cwc25, Cwc27, Cwf19l2, Cwh43, Cx3cr1,
Cxadr, Cxcl10, Cxcl11, Cxcl16, Cxcl2, Cxcl3, Cxcr1, Cxcr2, Cxcr3, Cxcr4, Cxcr5, Cxcr6, Cxxc1, Cxxc4, Cxxc5, Cyb561, Cyb561a3, Cyb561d1, Cyb561d2, Cyb5a, Cyb5b, Cyb5d1, Cyb5d2, Cyb5r1, Cyb5r4,
Cyb5rl, Cyba, Cybc1, Cybrd1, Cyc1, Cycs, Cyct, Cyfip1, Cyfip2, Cyhr1, Cyld, Cym, Cyp11a1, Cyp1b1, Cyp20a1, Cyp24a1, Cyp27a1, Cyp2ab1, Cyp2d12, Cyp2d22, Cyp2d40, Cyp2j11, Cyp2j12, Cyp2j13, Cyp2j6,
Cyp2r1, Cyp2s1, Cyp2u1, Cyp2w1, Cyp39a1, Cyp46a1, Cyp4f13, Cyp4f16, Cyp4f17, Cyp4v3, Cyp4x1, Cyp51, Cyp7b1, Cypt12, Cypt3, Cyren, Cyria, Cyrib, Cysltr2, Cysrt1, Cystm1, Cyth1, Cyth2, Cyth3, Cyth4,
Cytip, Czib, D030025P21Rik, D130043K22Rik, D16Ertd472e, D17H6S53E, D1Pas1, D2hgdh, D330020A13Rik, D3Ertd751e, D430041D05Rik, D5Ertd579e, D630036H23Rik, D630039A03Rik, D630045J12Rik, D8Ertd738e, D930020B18Rik, D930048N14Rik, Daam1, Dab2, Dab2ip, Dach2, Dact1, Dact3, Dad1,
Dag1, Dagla, Daglb, Dalrd3, Dap, Dap3, Dapk1, Dapk2, Dapk3, Dapl1, Dapp1, Dars1, Dars2, Daw1, Daxx, Dazap1, Dazap2, Dbf4, Dbh, Dbi, Dbil5, Dbn1, Dbndd1, Dbndd2, Dbnl,
Dbp, Dbr1, Dbt, Dbx2, Dcaf1, Dcaf10, Dcaf11, Dcaf12, Dcaf13, Dcaf15, Dcaf17, Dcaf4, Dcaf5, Dcaf6, Dcaf7, Dcaf8, Dcakd, Dcbld1, Dcbld2, Dcdc2a, Dcdc2b, Dchs1, Dck, Dclk1, Dclk2,
Dclre1a, Dclre1b, Dclre1c, Dcp1a, Dcp1b, Dcp2, Dcph1, Dcps, Dcst1, Dctd, Dctn1, Dctn2, Dctn3, Dctn4, Dctn5, Dctn6, Dctpp1, Dcun1d1, Dcun1d2, Dcun1d3, Dcun1d4, Dcun1d5, Dcxr, Dda1, Ddah1,
Ddah2, Ddb1, Ddb2, Ddc, Ddhd1, Ddhd2, Ddi2, Ddias, Ddit3, Ddit4, Ddit4l, Ddn, Ddost, Ddr1, Ddrgk1, Ddt, Ddx1, Ddx10, Ddx17, Ddx18, Ddx19a, Ddx19b, Ddx20, Ddx21, Ddx23,
Ddx24, Ddx25, Ddx27, Ddx31, Ddx39a, Ddx39b, Ddx3x, Ddx3y, Ddx41, Ddx42, Ddx43, Ddx46, Ddx47, Ddx49, Ddx50, Ddx51, Ddx52, Ddx54, Ddx55, Ddx56, Ddx59, Ddx6, Ddx60, Deaf1, Decr1,
Decr2, Dedd, Dedd2, Def6, Def8, Defa25, Defb30, Defb39, Defb45, Defb6, Degs1, Degs1l, Degs2, Dek, Dele1, Dennd10, Dennd11, Dennd1a, Dennd1b, Dennd1c, Dennd2a, Dennd2b, Dennd2c, Dennd2d, Dennd3,
Dennd4a, Dennd4b, Dennd4c, Dennd5a, Dennd5b, Dennd6a, Dennd6b, Denr, Depdc1a, Depdc1b, Depdc5, Depdc7, Deptor, Dera, Derl1, Derl2, Derl3, Derpc, Desi1, Desi2, Det1, Deup1, Dexi, Dffa, Dffb,
Dgat1, Dgat2, Dgcr2, Dgcr6, Dgcr8, Dgka, Dgkd, Dgke, Dgkg, Dgkh, Dgkq, Dgkz, Dglucy, Dguok, Dhcr24, Dhcr7, Dhdds, Dhdh, Dhfr, Dhodh, Dhps, Dhrs1, Dhrs11, Dhrs13, Dhrs2,
Dhrs3, Dhrs4, Dhrs7, Dhrs7b, Dhrs9, Dhtkd1, Dhx15, Dhx16, Dhx29, Dhx30, Dhx32, Dhx33, Dhx34, Dhx35, Dhx36, Dhx37, Dhx38, Dhx40, Dhx57, Dhx58, Dhx8, Dhx9, Diablo, Diaph1, Diaph2,
Diaph3, Dicer1, Dido1, Dimt1, Dio2, Dip2a, Dip2b, Dip2c, Dipk1a, Dipk1b, Dipk1c, Dipk2a, Diras2, Dis3, Dis3l, Dis3l2, Disc1, Disp1, Disp2, Disp3, Dixdc1, Dkc1, Dkkl1, Dlat, Dlc1,
Dld, Dlec1, Dleu7, Dlg1, Dlg3, Dlg4, Dlg5, Dlgap2, Dlgap4, Dlgap5, Dlk1, Dlk2, Dll1, Dll3, Dll4, Dlst, Dlx1, Dlx2, Dlx4, Dmac1, Dmac2, Dmac2l, Dmap1, Dmbx1, Dmc1,
Dmd, Dmpk, Dmtf1, Dmtn, Dmwd, Dmxl1, Dmxl2, Dna2, Dnaaf1, Dnaaf10, Dnaaf11, Dnaaf19, Dnaaf2, Dnaaf3, Dnaaf4, Dnaaf5, Dnaaf6, Dnah1, Dnah11, Dnah12, Dnah17, Dnah7a, Dnah7c, Dnah8, Dnah9,
Dnai1, Dnai2, Dnai3, Dnai4, Dnai7, Dnaja1, Dnaja2, Dnaja3, Dnaja4, Dnajb1, Dnajb11, Dnajb12, Dnajb13, Dnajb14, Dnajb2, Dnajb3, Dnajb4, Dnajb5, Dnajb6, Dnajb9, Dnajc1, Dnajc10, Dnajc11, Dnajc12, Dnajc13,
Dnajc14, Dnajc15, Dnajc16, Dnajc17, Dnajc18, Dnajc19, Dnajc2, Dnajc21, Dnajc22, Dnajc24, Dnajc25, Dnajc27, Dnajc28, Dnajc3, Dnajc30, Dnajc4, Dnajc5, Dnajc5b, Dnajc6, Dnajc7, Dnajc8, Dnajc9, Dnal1, Dnal4, Dnali1,
Dnase1l1, Dnase1l3, Dnase2a, Dnhd1, Dnlz, Dnm1, Dnm1l, Dnm2, Dnm3, Dnmt1, Dnmt3a, Dnmt3b, Dnpep, Dnph1, Dntt, Dnttip1, Dnttip2, Doc2a, Dock1, Dock10, Dock11, Dock2, Dock3, Dock4, Dock5,
Dock6, Dock7, Dock8, Dock9, Dohh, Dok1, Dok2, Dok4, Dok7, Dolk, Dolpp1, Donson, Dop1a, Dop1b, Dot1l, Dpagt1, Dpcd, Dpep2, Dpf1, Dpf2, Dpf3, Dph1, Dph2, Dph3, Dph5,
Dph6, Dph7, Dpm1, Dpm2, Dpm3, Dpp10, Dpp3, Dpp4, Dpp7, Dpp8, Dpp9, Dpy19l1, Dpy19l3, Dpy19l4, Dpy30, Dpyd, Dpysl2, Dpysl5, Dr1, Dram1, Dram2, Drap1, Draxin, Drc1, Drc10,
Drc11, Drc11l, Drc2, Drc3, Drc5, Drc8, Drd1, Drd5, Drg1, Drg2, Drosha, Drp2, Dscc1, Dsel, Dsn1, Dst, Dstn, Dstyk, Dtd1, Dtd2, Dtl, Dtnb, Dtnbp1, Dtwd1, Dtwd2,
Dtx1, Dtx2, Dtx3, Dtx3l, Dtx4, Dtymk, Duox2, Duoxa1, Duoxa2, Dus1l, Dus2, Dus3l, Dus4l, Dusp1, Dusp10, Dusp11, Dusp12, Dusp13, Dusp14, Dusp15, Dusp16, Dusp18, Dusp19, Dusp2, Dusp22,
Dusp23, Dusp26, Dusp28, Dusp3, Dusp4, Dusp5, Dusp6, Dusp7, Dusp8, Dut, Dux, Duxf4, Dvl1, Dvl2, Dvl3, Dxo, Dym, Dync1h1, Dync1i1, Dync1i2, Dync1li1, Dync1li2, Dync2h1, Dync2i1, Dync2li1,
Dynll1, Dynll2, Dynlrb1, Dynlrb2, Dynlt1, Dynlt2b, Dynlt3, Dynlt4, Dynlt5, Dyrk1a, Dyrk1b, Dyrk2, Dyrk3, Dysf, Dzank1, Dzip1, Dzip1l, Dzip3, E030030I06Rik, E130114P18Rik, E130116L18Rik, E130208F15Rik, E2f1, E2f2, E2f3,
E2f4, E2f5, E2f7, E2f8, E4f1, Eaf1, Eaf2, Eapp, Ears2, Ebag9, Ebf1, Ebf2, Ebf3, Ebf4, Ebi3, Ebna1bp2, Ebp, Ebpl, Ecd, Ece1, Ece2, Ecel1, Ech1, Echdc1, Echdc2
